# PMC2650010__F1

Organism: Homo sapiens
Source: Harmonizome dataset PFOCR Pathway Figure Associations 2023
Set type: pathway

Akt-dependent and independent mechanisms of mTOR regulation in cancer (Pathway Figure Optical Character Recognition, )

Genes (9):
- PI3 (peptidase inhibitor 3)
- PTEN (phosphatase and tensin homolog)
- TSC1 (TSC complex subunit 1)
- RHEB (Ras homolog, mTORC1 binding)
- PDK1 (pyruvate dehydrogenase kinase 1)
- RICTOR (RPTOR independent companion of MTOR complex 2)
- MLST8 (MTOR associated protein MLST8)
- MTOR (mechanistic target of rapamycin kinase)
- TSC2 (TSC complex subunit 2)

Study: PMC2650010
Link: https://pfocr.wikipathways.org/figures/PMC2650010__F1.html
